# lipase binding (GO:0035473)

Organism: Mus musculus
Source: miEAA, GO Annotations indirect mature

microRNAs (7):
- mmu-miR-5129-5p
- mmu-miR-669n
- mmu-miR-122-5p
- mmu-miR-329-3p
- mmu-miR-362-3p
- mmu-miR-541-5p
- mmu-miR-324-3p
